# Maternal Hypertension

Organism: Homo sapiens
Source: Enrichr library GeDiPNet 2023
Set type: genes associated with a disease
Resource: http://gedipnet.bicnirrh.res.in/

Genes (14):
AUTS2, CD46, CFH, CFI, COL1A1, FA2H, FBN1, HELLPAR, MIPEP, NOS3, NR3C2, PEX1, TRIM8, ZMPSTE24
